GPI-linked ephrin receptor activity
Homo sapiens, Gene Ontology annotations

Combining with a GPI-anchored ephrin to initiate a change in cell activity.

Identifier: GO:0005004
Synonyms: GPI-linked Eph receptor activity
Parent terms: is a ephrin receptor activity
Aspect: molecular function
Evidence codes: IDA direct assay; IEA electronic annotation; ISS sequence or structural similarity

Genes annotated directly (6):
- EPHA3 (EPH receptor A3): enables, IDA PMID:11870224
- EPHA4 (EPH receptor A4): enables, ISS; IEA
- EPHA5 (EPH receptor A5): enables, ISS
- EPHA7 (EPH receptor A7): enables, ISS; IEA
- EPHA8 (EPH receptor A8): enables, ISS; IEA
- NTRK1 (neurotrophic receptor tyrosine kinase 1): enables, IEA
